PEG3 (paternally expressed 3)
Homo sapiens, ChEA3 tissue library, fibroblast

Content: genes co-expressed with the factor in samples of this tissue

Co-expressed genes (300):
RP3-425C14.7, OR13K1P, PHB1P2, HLA-DPA3, ABCF2P2, ZNF728, MTCO3P35, INPP5F, ATP6V0E1P3, BNIP3P36, CTC-260E6.7, RP11-287J9.1, LEMD1, RP11-78F17.3, AC010975.2, RP11-434C1.5, RP11-520B13.8, PGBD4P4, AIF1, CCND2, RP11-72I2.1, ABC7-481722F1.1, HLA-DPB2, CLCP1, BTNL2,
SUMO2P2, RP11-420K14.3, RP11-168P6.2, ENO1P2, RFX7, OR6X1, B3GALT5, RP11-255A11.4, SEPTIN3, NR6A1, TAS2R3, ZNF208, VN1R85P, FNBP1L, RP11-927P21.12, BEX2, TCEAL2, OR3D1P, HMGB1P23, ZNF729, ALMS1, TAS2R6P, AC002429.4, ZNF676, EIF4EBP2,
GABRP, OR13H1, EP300, CHD7, LRBA, RP5-1155K23.4, NSD1, POU2F1, ADAM22, DICER1, STRBP, MTATP6P22, RCC2P4, WFDC6, ZIM2, GABRB2, SLC2A3P1, RYR2, FAT3, TET1, UTRN, MROH3P, ZNF609, ZNF319, AC006115.6,
ZNF462, FKBP1AP2, ESRP1, PREX2, CAPN6, KB-1907C4.2, SMIM24, OR9H1, PROM1, AIG1P1, AP000563.2, PRRC2C, PLCH1, TJP1, RP11-185O21.1, KDM5B, BNIP3P39, ANKRD17, H1-6, NELL2, RP11-138C24.2, ZNF423, HMX2, LIN28B, BNIP3P22,
SMARCC1, KIF21A, PSPC1, HCN4, RAB25, TRIM24, KDM6A, RP11-62C3.8, GABRQ, BRAF, CCDC141, FAM241B, UBR5, CKMT1A, AC109631.1, GGA2, NKAIN1, WNK3, PHF3, TDRP, LGI2, CTD-2266L18.1, CHD8, IL1RAPL2, MAPK4,
KDM1A, ZNF134, FAR2P2, CNOT1, KLHL3, AK4, DGKK, HSD17B4, CASK, MYO3A, FOXO1, MRPS18AP1, OR11N1P, GLT1D1, RASL11B, ZNF560, COL25A1, RP11-23J9.7, CLASP1, MED13, TCF20, SLC16A9, OR1C1, ONECUT1, AC021876.4,
TESMIN, PCDHAC1, ZNF532, ACACA, ANP32A, H1-1, VWDE, CTB-31C7.3, PPM1L, RP5-1115A15.2, OR1X1P, BCL9, GRIP1, TCEAL5, TOX3, CDS1, RP11-569D9.5, R3HDM2P1, FABP6, VAV3, XPO7, DDX17, ADD2, XPR1, CCNL2P1,
OTOS, CBL, RNF11P2, AFDN, PVALB, CYP2C8, TTN, CBX5, ZBTB39, IMPDH1P6, CACHD1, RP11-753E22.3, PAK1, GRK3, RAPGEF5, MARK1, RBPMS2, ADGRL1, NLRP2, PNMA8A, SCAMP5, SPRY4, BPTF, ATF7IP, CSRNP3,
GPR19, NLK, HOMER1, ADGRL2, KMT2A, GABRB3, MUC4, AC005588.2, SYT2, ACVR2B, ZNF608, MED14, EMX1, CUX2, TTC9, DNAJA1P6, ABLIM1, PHF21B, ANAPC1, MGA, EIF4E1B, CLASP2, ROBO1, RP1-154J13.3, RP11-15H20.8,
PHB1P13, RP11-144O23.8, WDFY3, KIF1B, RBM12, RP1-136J15.1, PCDH19, CKMT1B, REPS1, PCDHAC2, DDX18, GRID2, STK35, SYT6, ZNF93, RPS3AP42, USP9X, GASK1B, GRHL2, HUWE1, SPAG6, NASP, AC104058.1, ANK2, RP11-506H20.2,
AFF1, SPTBN1, SCAF4, PRSS45P, DOCK3, COBL, JMJD1C, KIF5C, STON2, BEND3, NUCLEOLIN, KLHL4, DCLK1, CNTN1, SLC8A3, RP11-395I6.1, PUM1, SCAF8, SETD5, NEXMIF, PHLPP1, RPL22, SORBS1, PRSS42P, PRELID3BP2,
KDM7A, ITPR1, TRIM33, BIRC6, ZDBF2, LRRC4B, FAM131B, RIMBP2, RP11-107K17.2, DUSP16, STOX2, PROSER1, VANGL2, AC005307.3, ENTREP1, JPH1, CLCN4, ASPNAT, RPS15A, PROKR1, RP11-651K21.1, MTOR, RP11-173M1.5, TMEM178B, RBM11
